GO term: induction of programmed cell death
Species: Rattus norvegicus
Database: Gene Ontology annotations
Description: A process which directly activates any of the steps required for programmed cell death.
Identifier: GO:0012502
Parent terms: is a positive regulation of programmed cell death
Aspect: biological process
Evidence codes: IDA direct assay; ISO sequence orthology

Genes annotated directly (1):
- Laptm5 (lysosomal protein transmembrane 5): involved in, ISO

Shown not to apply (2):
- Mir106a (microRNA 106a): involved in, IDA PMID:25200830
- Mir17 (microRNA 17): involved in, IDA PMID:25200830
